Set: MP_INCREASED_HINDBRAIN_APOPTOSIS
Species: Mus musculus
Database: MSigDB 2026.2.Mm, Mammalian Phenotype Ontology
Description: increase in the number of cells of the hindbrain undergoing programmed cell death
Exact source: MP:0012261

Members (8):
Bcl10, Fbln1, Hoxa1, Luzp1, Megf10, Pitpna, Ten1, Vac14
